microRNA set: E-box binding (GO:0070888)
Species: Sus scrofa
Database: miEAA, GO Annotations indirect mature

microRNAs (1):
- ssc-miR-130b-3p
